nucleobase transport
Escherichia coli K-12, Gene Ontology annotations

The directed movement of a nucleobase, any nitrogenous base that is a constituent of a nucleoside, nucleotide, or nucleic acid, into, out of or within a cell, or between cells, by means of some agent such as a transporter or pore.

Identifier: GO:0015851
Synonyms: nucleobase transmembrane transport
Parent terms: is a nitrogen compound transport
Child terms with annotated genes: purine nucleobase transport (8); pyrimidine nucleobase transport (3)
Aspect: biological process
Evidence codes: IEA electronic annotation

Genes annotated directly (1):
- uacT (urate:H(+) symporter): involved in, IEA

Further genes annotated to more specific terms (10):
rutG, uraA, adeQ, ghxQ, xanP, ghxP, xanQ, ybbY, adeP, codB
